# Ptgfr

Organism: Mus musculus
Source: miEAA, miRTarBase mature

microRNAs (3):
mmu-miR-3473c, mmu-miR-3102-3p, mmu-miR-343
